Phenotype: cell cycle arrest at mitotic G2/M phase transition
Species: Schizosaccharomyces pombe
Database: PomBase single-locus phenotype annotations
Description: A cellular process phenotype in which progression through the mitotic cell cycle is arrested at the mitotic G2/M phase transition.
Identifier: FYPO:0000446
Synonyms: cell cycle arrest at mitotic G2/M phase transition during mitotic cell cycle; cell cycle arrest at mitotic G2/M phase transition during vegetative growth; mitotic cell cycle arrest at mitotic G2/M phase transition; mitotic G2/M phase transition arrest
Parent terms: is a cell cycle arrest in mitotic interphase
Child terms with annotated genes: abnormal cell cycle arrest at mitotic G2/M phase transition (41)

Genes whose perturbation gives this phenotype (14):
- cdc28 (ATP-dependent RNA helicase Cdc28): cdc28-P8 (unknown, Not assayed or wild type, Flow cytometry data) PMID:8862522
- mpg1 (mannose-1-phosphate guanyltransferase Mpg1): mpg1+ (wild_type, Knockdown, Flow cytometry data) PMID:16049679
- cdc5 (splicing factor Cdc5): cdc5-120 (unknown, Not assayed or wild type, Other) PMID:8313892
- dim1 (U4/U6-U5 snRNP complex subunit Dim1): dim1delta (deletion, Other) PMID:9182666
- alp4 (gamma tubulin complex GCP2 subunit Alp4): alp4-1891 (unknown, Not assayed or wild type, microscopy) PMID:16611237; NLS-alp4-C(566-784) (fusion_or_chimera, Overexpression, microscopy) PMID:16611237
- sum3 (translation initiation RNA helicase Sum3): ded1-1D5 (unknown, Not assayed or wild type, Flow cytometry data) PMID:10725227
- cdc13 (G2/M B-type cyclin Cdc13): cdc13-HPM (amino_acid_mutation, Not assayed or wild type, microscopy) PMID:32084401
- cdc25 (protein tyrosine phosphatase Cdc25): cdc25-22 (amino_acid_mutation, Not assayed or wild type, microscopy) PMID:1464318; cdc25-22 (amino_acid_mutation, Not assayed or wild type, Flow cytometry data) PMID:20967237
- cdc2 (cyclin-dependent protein kinase Cdk1/Cdc2): cdc2-D152K (amino_acid_mutation, Overexpression, Flow cytometry data) PMID:8437586; cdc2-D134R (amino_acid_mutation, Overexpression, Flow cytometry data) PMID:8437586; cdc2-E51R (amino_acid_mutation, Overexpression, Flow cytometry data) PMID:8437586
- crm1 (karyopherin/importin beta family nuclear export signal receptor Crm1): caf7-ts (unknown, Not assayed or wild type, Flow cytometry data) PMID:8569688
- ksg1 (serine/threonine protein kinase Ksg1): ksg1-208 (amino_acid_mutation, Not assayed or wild type, cell growth assay) PMID:10071224
- top3 (DNA topoisomerase III): top3-134 (unknown, Not assayed or wild type, Flow cytometry data) PMID:15340008
- cdc27 (DNA polymerase delta subunit Cdc27): cdc27-K3 (amino_acid_mutation, microscopy) PMID:1538696; cdc27-P11 (amino_acid_mutation, microscopy) PMID:1538696
- sal3 (karyopherin/importin beta family nuclear import signal receptor Sal3): sal3-33 (unknown, Not assayed or wild type, microscopy) PMID:12399381

Further genes annotated to more specific terms (35):
atf1 bgs1 cdc1 cdc15 cdc18 cdr2 chk1 clp1 cut9 hem13 mcm6 nuc2 orc5 pfs2 plo1 pmk1 pop1 rad21 rae1 rep2 rqh1 rum1 sam1 sds21 sfh1
srw1 ste20 sty1 tad3 tif1 ubc11 vam6 vps11 wis1 ypt5
